Organism: Candida albicans SC5314
Source: Gene Ontology annotations
Aspect: molecular function
Evidence codes: IBA biological aspect of ancestor; IDA direct assay

Genes annotated directly (2):
- PDE2: enables, IBA
- PDE1: enables, IDA PMID:8075796; IBA

GO term: 3',5'-cyclic-AMP phosphodiesterase activity
Catalysis of the reaction: 3',5'-cyclic AMP + H2O = AMP + H+.
Identifier: GO:0004115
Synonyms: 3',5' cAMP-specific phosphodiesterase activity; 3',5'-cAMP-specific phosphodiesterase activity; 3',5'-cyclic-AMP-specific phosphodiesterase activity; adenosine 3',5'-cyclophosphate-specific phosphodiesterase activity; cAMP-specific phosphodiesterase activity; cyclic AMP-specific phosphodiesterase activity
Parent terms: is a 3',5'-cyclic-nucleotide phosphodiesterase activity
